GO term: cytosine C-5 DNA demethylase activity
Species: Homo sapiens
Database: Gene Ontology annotations
Description: Catalysis of the reaction: methyl-dCpdG DNA + H2O = dCpdG DNA + methanol. This reaction is the hydrolytic removal of the methyl group on the 5 position of cytosine in DNA.
Identifier: GO:0051747
Synonyms: DNA methyltransferase activity acting on cytosine C-5
Parent terms: is a hydrolase activity; is a DNA demethylase activity
Aspect: molecular function
Evidence codes: IBA biological aspect of ancestor; IDA direct assay; IEA electronic annotation

Genes annotated directly (1):
- ALKBH2 (alkB homolog 2, alpha-ketoglutarate dependent dioxygenase): enables, IDA PMID:18432238; IBA; IEA
